# bronchus morphogenesis

Organism: Mus musculus
Source: Gene Ontology annotations
Aspect: biological process
Evidence codes: IMP mutant phenotype

The process in which the bronchus is generated and organized. The bronchus is the portion of the airway that connects to the lungs.

Genes annotated directly (2):
- Tgfbr2 (transforming growth factor, beta receptor II): acts upstream of or within, IMP PMID:18990706
- Tulp3 (TUB like protein 3): acts upstream of or within, IMP PMID:19286674

Identifier: GO:0060434
Parent terms: is a animal organ morphogenesis; is a tube morphogenesis; part of bronchus development
